neuronal cell body
Canis lupus familiaris, Gene Ontology annotations

The portion of a neuron that includes the nucleus, but excludes cell projections such as axons and dendrites.

Identifier: GO:0043025
Synonyms: neuron cell body; neuronal cell soma
Parent terms: is a cell body; part of somatodendritic compartment
Child terms with annotated genes: neuronal cell body membrane (15); axon hillock (4); perikaryon (66); apical pole of neuron (1)
Aspect: cellular component
Evidence codes: IBA biological aspect of ancestor; IEA electronic annotation; ISS sequence or structural similarity

Genes annotated directly (6):
- GABRD (gamma-aminobutyric acid type A receptor subunit delta): part of, IEA
- KCNQ1 (potassium voltage-gated channel subfamily Q member 1): is active in, IEA
- RAPGEF2 (Rap guanine nucleotide exchange factor 2): located in, ISS
- SCN11A (sodium voltage-gated channel alpha subunit 11): is active in, IEA
- SLC1A1 (solute carrier family 1 member 1): is active in, IEA | located in, IEA
- VPS13A (vacuolar protein sorting 13 homolog A): is active in, IEA

Genes annotated directly: located in, IEA (81):
- ADAM21 (ADAM metallopeptidase domain 21)
- AGFG1 (ArfGAP with FG repeats 1)
- ALCAM (activated leukocyte cell adhesion molecule)
- AMIGO1 (adhesion molecule with Ig like domain 1)
- APOB (apolipoprotein B)
- ARHGEF2 (Rho/Rac guanine nucleotide exchange factor 2)
- ASCL1 (achaete-scute family bHLH transcription factor 1)
- ATP13A2 (ATPase cation transporting 13A2)
- ATP2B2 (ATPase plasma membrane Ca2+ transporting 2)
- ATP7A (ATPase copper transporting alpha)
- ATXN10 (ataxin 10)
- CACNA1B (calcium voltage-gated channel subunit alpha1 B)
- CALB1 (calbindin 1)
- CIB1 (calcium and integrin binding 1)
- CNTN2 (contactin 2)
- DAB2IP (DAB2 interacting protein)
- DCTN1 (dynactin subunit 1)
- DENND1A (DENN domain containing 1A)
- DNER (delta/notch like EGF repeat containing)
- DPYSL2 (dihydropyrimidinase like 2)
- DPYSL5 (dihydropyrimidinase like 5)
- ELOVL5 (ELOVL fatty acid elongase 5)
- EPHB2 (EPH receptor B2)
- FZD3 (frizzled class receptor 3)
- GABRA2 (gamma-aminobutyric acid type A receptor subunit alpha2)
- GLRA1 (glycine receptor alpha 1)
- GNA12 (G protein subunit alpha 12)
- GRIK2 (glutamate ionotropic receptor kainate type subunit 2)
- GRIN3A (glutamate ionotropic receptor NMDA type subunit 3A)
- GRIN3B (glutamate ionotropic receptor NMDA type subunit 3B)
- GSK3B (glycogen synthase kinase 3 beta)
- HCFC1 (host cell factor C1)
- HDAC1 (histone deacetylase 1)
- HMCN1 (hemicentin 1)
- IAPP (islet amyloid polypeptide)
- KCND3 (potassium voltage-gated channel subfamily D member 3)
- KREMEN1 (kringle containing transmembrane protein 1)
- LRRK2 (leucine rich repeat kinase 2)
- MAP1A (microtubule associated protein 1A)
- MAP2 (microtubule associated protein 2)
- MAPK8IP2 (mitogen-activated protein kinase 8 interacting protein 2)
- MDGA2 (MAM domain containing glycosylphosphatidylinositol anchor 2)
- MYO1D (myosin ID)
- NEUROG1 (neurogenin 1)
- NRSN2 (neurensin 2)
- P2RX6 (purinergic receptor P2X 6)
- PMM2 (phosphomannomutase 2)
- PRKAA1 (protein kinase AMP-activated catalytic subunit alpha 1)
- PRKAA2 (protein kinase AMP-activated catalytic subunit alpha 2)
- PSEN1 (presenilin 1)
- PTK7 (protein tyrosine kinase 7 (inactive))
- PTPRF (protein tyrosine phosphatase receptor type F)
- PURA (purine rich element binding protein A)
- RAB17 (RAB17, member RAS oncogene family)
- RAC3 (Rac family small GTPase 3)
- RIC3 (RIC3 acetylcholine receptor chaperone)
- RIN3 (Ras and Rab interactor 3)
- RTN4 (reticulon 4)
- S100A5 (S100 calcium binding protein A5)
- SCN1A (sodium voltage-gated channel alpha subunit 1)
- SKOR1 (SKI family transcriptional corepressor 1)
- SLC22A3 (solute carrier family 22 member 3)
- SLC3A2 (solute carrier family 3 member 2)
- SLC6A1 (solute carrier family 6 member 1)
- SLC6A3 (solute carrier family 6 member 3)
- SNCB (synuclein beta)
- SORBS2 (sorbin and SH3 domain containing 2)
- SPEGNB (SPEG neighbor)
- STAU1 (staufen double-stranded RNA binding protein 1)
- STAU2 (staufen double-stranded RNA binding protein 2)
- STMN2 (stathmin 2)
- TBX21 (T-box transcription factor 21)
- TGFB2 (transforming growth factor beta 2)
- TMEM50A (transmembrane protein 50A)
- TMPRSS3 (transmembrane serine protease 3)
- TNN (tenascin N)
- TUBB3 (tubulin beta 3 class III)
- TUBB4A (tubulin beta 4A class IVa)
- UBB (ubiquitin B)
- ZNF385A (zinc finger protein 385A)
- ZPR1 (ZPR1 zinc finger)

Genes annotated directly: is active in, IBA (22):
A0A8I3NK50, A0A8I3NKE3, A0A8I3PZH8, CARTPT, CHRNA7, CRH, GAL, KCNN2, KCNN3, LOC119868797, MUSK, NAPEPLD, PALLD, PDE1A, PDE1C, PPP1R1B, RAB1A, SARM1, SRD5A1, SRD5A2, STRN4, UCN

Genes annotated directly: is active in, IBA | located in, IEA (38):
- SEZ6L (seizure related 6 homolog like)
- KNCN (kinocilin)
- KCND2 (potassium voltage-gated channel subfamily D member 2)
- KCND1 (potassium voltage-gated channel subfamily D member 1)
- MAST1 (microtubule associated serine/threonine kinase 1)
- MAP1B (microtubule associated protein 1B)
- BRINP2 (BMP/retinoic acid inducible neural specific 2)
- MBP (myelin basic protein)
- DSCAM (DS cell adhesion molecule)
- CD200 (CD200 molecule)
- CACNA1E (calcium voltage-gated channel subunit alpha1 E)
- SLC12A5 (solute carrier family 12 member 5)
- BRINP1 (BMP/retinoic acid inducible neural specific 1)
- SEZ6L2 (seizure related 6 homolog like 2)
- KCNB2 (potassium voltage-gated channel subfamily B member 2)
- PDYN (prodynorphin)
- PNOC (prepronociceptin)
- MDGA1 (MAM domain containing glycosylphosphatidylinositol anchor 1)
- SNCA (synuclein alpha)
- KCNA1 (potassium voltage-gated channel subfamily A member 1)
- MAP1S (microtubule associated protein 1S)
- GPM6A (glycoprotein M6A)
- ERMN (ermin)
- KNDC1 (kinase non-catalytic C-lobe domain containing 1)
- NRSN1 (neurensin 1)
- BRINP3 (BMP/retinoic acid inducible neural specific 3)
- RUFY3 (RUN and FYVE domain containing 3)
- SLC12A2 (solute carrier family 12 member 2)
- COBL (cordon-bleu WH2 repeat protein)
- HSP90AA1 (heat shock protein 90 alpha family class A member 1)
- SNCG (synuclein gamma)
- PENK (proenkephalin)
- A0A8I3NFJ8
- CACNA1A (calcium voltage-gated channel subunit alpha1 A)
- A0A8I3Q0E9
- SEZ6 (seizure related 6 homolog)
- KLHL14 (kelch like family member 14)
- PJVK (pejvakin)

Further genes annotated to more specific terms (68):
KCNB1, FYN, GAP43, SHTN1, TOP1, SLC5A7, SCN1B, DBNL, C9orf72, NPPA, TH, CPLX2, ASTN2, APP, CPNE5, FCHSD1, NAV2, AZIN2, DHX36, SMN, KCNC2, ELAVL4, WDFY3, RCVRN, PTPRS,
RTN4RL2, FLRT1, KCNA2, G3BP1, SORCS2, TMEM100, GIGYF2, KCNC3, NEURL1, NDEL1, KCNC4, CD22, RGS8, CADM2, SLC4A8, PALS1, CDK5R1, HDAC6, GHRH, SYAP1, OPRM1, SLC2A3, TMEM266, TPX2, ATOH7,
RTN4R, CACNA1C, PI4K2A, ADCYAP1, SLC6A2, SEMA4F, RTN4RL1, DIP2B, NGFR, LOC119865231, FMR1, KCNE3, KLHL24, PRKCZ, CRMP1, LRIT3, LOC482172, KCNC1
